Organism: Homo sapiens
Source: Harmonizome dataset GO Biological Process Annotations 2015
Set type: biological process

Genes (33):
SETX, PLK3, TGFB1, AXL, PIK3C2B, CCL3, TMEM100, AKT1, NKX3-1, CCL5, PIK3CA, MERTK, SOX9, CD40, THEM4, CCL2, RPS6KB2, IL1B, P2RY12, IRS1, TYRO3, SESN2, LINGO1, EPHA2, RPS6KB1,
TNF, SIRT2, GAS6, PTEN, ILK, PAX2, MT3, TSC2

Set: protein kinase b signaling
A series of reactions, mediated by the intracellular serine/threonine kinase protein kinase B (also called AKT), which occurs as a result of a single trigger reaction or compound. (Gene Ontology, GO_0043491)
Link: http://amigo.geneontology.org/amigo/term/GO:0043491
